HTRA2 (Homo sapiens): relations recorded in curated interaction databases

HTRA2 interacts with ABHD10 (BioGRID) [PMID 31536960]; ACAA1 (IntAct/BioGRID) [PMID 31617661]; ACAD9 (IntAct/BioGRID) [PMID 31617661]; ACOT2 (IntAct/BioGRID) [PMID 31617661]; ACTA1 (BioGRID) [PMID 17266347]; ADCK2 (IntAct/BioGRID) [PMID 31617661]; AFG3L2 (IntAct/BioGRID) [PMID 31617661]; AIFM1 (IntAct/BioGRID) [PMID 29568061, 31617661]; AK2 (IntAct/BioGRID) [PMID 31617661]; ALDH1A2 (BioGRID) [PMID 17266347]; ANKLE2 (IntAct/BioGRID) [PMID 31617661]; ANKRD13D (IntAct) [PMID 32814053]; APC (BioGRID) [PMID 16007220]; APOOL (IntAct/BioGRID) [PMID 31617661]; APP (BIND/HPRD) [PMID 15036614]; AREL1 (BioGRID) [PMID 23479728]; ARMC1 (IntAct/BioGRID) [PMID 31617661]; ARMC8 (IntAct/BioGRID) [PMID 27173435, 29911972, 31617661, 33961781]; ARNT2 (IntAct) [PMID 32814053]; ASB3 (IntAct) [PMID 32814053]; ASB9 (IntAct) [PMID 32814053]; ASIC4 (IntAct) [PMID 32814053]; ASS1 (BioGRID) [PMID 26344197]; ATAD3A (IntAct/BioGRID) [PMID 31617661]; ATAD3B (IntAct/BioGRID) [PMID 31617661].
HTRA2 interacts with ATPAF1 (IntAct/BioGRID) [PMID 31617661]; AUP1 (IntAct/BioGRID) [PMID 31617661]; BAG2 (IntAct/BioGRID) [PMID 31617661]; BCL10 (BioGRID) [PMID 35099607]; BCL2L13 (IntAct/BioGRID) [PMID 31617661]; BIRC2 (IntAct/BioGRID/HPRD) [PMID 11583623, 11604410, 12865429, 28514442, 31617661, 33961781]; BIRC3 (IntAct/BioGRID/HPRD) [PMID 11583623, 11604410, 12865429, 30948266]; BIRC6 (BIND/IntAct/BioGRID/HPRD) [PMID 15200957, 15300255, 15507451, 15781261, 31617661]; BIRC7 (IntAct/BioGRID/HPRD) [PMID 11801603, 26186194, 28514442, 33961781]; BIRC8 (IntAct/BioGRID) [PMID 26186194, 28514442, 33961781]; BNIP3 (BioGRID) [PMID 24981860]; BNIP3L (IntAct/BioGRID) [PMID 24981860]; C1QBP (IntAct/BioGRID) [PMID 31617661]; CAD (BioGRID) [PMID 17266347]; CAP1 (BioGRID) [PMID 22939629]; CAPN7 (IntAct/BioGRID) [PMID 31617661]; CASP2 (BioGRID) [PMID 29875129]; CCAR2 (BioGRID) [PMID 17266347]; CD40 (BioGRID) [PMID 20614026]; CDK1 (BioGRID) [PMID 17906618]; CDK5 (BioGRID) [PMID 17906618]; CENPM (IntAct/BioGRID) [PMID 31617661]; CENPV (IntAct) [PMID 32814053]; CHCHD3 (IntAct/BioGRID) [PMID 31617661]; CHCHD6 (IntAct/BioGRID) [PMID 31617661].
HTRA2 interacts with CKMT1A (IntAct/BioGRID) [PMID 31617661]; CKMT1B (IntAct/BioGRID) [PMID 31617661]; CLINT1 (IntAct/BioGRID) [PMID 31617661]; CLPB (IntAct/BioGRID) [PMID 10971580, 24698088, 28642151, 31470122, 31617661]; COA7 (IntAct/BioGRID) [PMID 31617661]; COX15 (IntAct/BioGRID) [PMID 31617661]; COX4I1 (IntAct/BioGRID) [PMID 31617661]; COX5A (IntAct/BioGRID) [PMID 31617661]; COX5B (IntAct/BioGRID) [PMID 31617661]; COX6C (IntAct/BioGRID) [PMID 31617661]; CPA4 (BioGRID) [PMID 35831314]; CPOX (IntAct/BioGRID) [PMID 31617661]; CPS1 (IntAct/BioGRID) [PMID 31617661]; CRYAA (IntAct) [PMID 32814053]; CS (BioGRID) [PMID 31536960]; CSN1S1 (HPRD) [PMID 10971580]; CSN2 (BioGRID/HPRD) [PMID 10971580, 11583623, 15201285]; CSNK2B (IntAct/BioGRID) [PMID 31617661]; CUL3 (BioGRID) [PMID 35563538]; CUTA (BioGRID) [PMID 31536960]; DCAF8 (IntAct) [PMID 32814053]; DIABLO (BioGRID/HPRD) [PMID 11604410, 11606597, 32877691]; DLD (BioGRID) [PMID 31536960]; DNAJC11 (IntAct/BioGRID) [PMID 31617661]; DOCK7 (IntAct/BioGRID) [PMID 31617661].
HTRA2 interacts with DSTN (BioGRID) [PMID 26344197]; DYNLT1 (IntAct/BioGRID) [PMID 31617661]; EARS2 (IntAct/BioGRID) [PMID 31617661]; ECI1 (BioGRID) [PMID 31536960]; EEF1A1 (BioGRID) [PMID 17266347]; EIF3F (IntAct) [PMID 32814053]; EIF4G1 (BioGRID) [PMID 17266347]; EIF4G3 (IntAct/BioGRID) [PMID 31617661]; ENDOG (IntAct/BioGRID) [PMID 31617661]; ENKUR (IntAct) [PMID 32814053]; ERCC8 (IntAct) [PMID 32814053]; ESRRA (IntAct/BioGRID) [PMID 31617661]; EXD2 (IntAct/BioGRID) [PMID 31617661]; FDXR (BioGRID) [PMID 31536960]; FXR1 (IntAct/BioGRID) [PMID 31617661]; GATD1 (IntAct/BioGRID) [PMID 31617661]; GDF15 (BioGRID) [PMID 33961781]; GID8 (IntAct/BioGRID) [PMID 31617661, 33961781]; GLS (IntAct/BioGRID) [PMID 31617661]; GOT1 (BioGRID) [PMID 26344197]; GPN3 (IntAct/BioGRID) [PMID 31617661]; GTF3C1 (IntAct/BioGRID) [PMID 31617661]; HAUS7 (IntAct) [PMID 32814053]; HAX1 (IntAct/BioGRID) [PMID 17906618, 31617661]; HNF4A (BIND) [PMID 14988562].
HTRA2 interacts with HNRNPH1 (IntAct/BioGRID) [PMID 31617661, 35271311]; HPDL (BioGRID) [PMID 22939629]; HSD17B10 (BioGRID) [PMID 17266347]; IARS2 (IntAct/BioGRID) [PMID 31617661]; ID2 (IntAct) [PMID 32814053]; IFT20 (IntAct) [PMID 32814053]; IMMT (IntAct/BioGRID) [PMID 31617661]; IQGAP1 (IntAct/BioGRID) [PMID 31617661]; KBTBD6 (IntAct/BioGRID) [PMID 31617661]; KCTD17 (IntAct) [PMID 32814053]; KHSRP (BioGRID) [PMID 26344197]; KLC3 (IntAct) [PMID 32814053]; KLF3 (IntAct) [PMID 32814053]; KLHL20 (IntAct) [PMID 32814053]; KRT19 (IntAct) [PMID 32814053]; KRT33B (IntAct) [PMID 32814053]; KRTAP13-2 (BioGRID) [PMID 33961781]; KRTAP13-3 (BioGRID) [PMID 33961781]; KRTAP6-1 (BioGRID) [PMID 33961781]; LACTB (IntAct/BioGRID) [PMID 31617661]; LATS1 (BIND/BioGRID) [PMID 16007220, 17130845, 22641346]; LETM1 (IntAct/BioGRID) [PMID 31617661]; LONRF2 (IntAct) [PMID 32814053]; LSG1 (IntAct/BioGRID) [PMID 31617661]; MAEA (IntAct/BioGRID) [PMID 27173435].
HTRA2 interacts with MAP3K5 (IntAct) [PMID 32814053]; MAPK11 (BioGRID) [PMID 17906618]; MAPK12 (BioGRID) [PMID 17906618]; MAPK13 (BioGRID) [PMID 17906618]; MAPK14 (BioGRID/HPRD) [PMID 10644717, 17906618]; MAPK3 (BioGRID) [PMID 17906618]; MARCHF10 (IntAct) [PMID 32814053]; MAVS (IntAct/BioGRID) [PMID 31617661]; MDH1 (BioGRID) [PMID 31536960]; MFAP1 (IntAct/BioGRID) [PMID 31617661]; MFF (IntAct/BioGRID) [PMID 31617661]; MICU2 (IntAct/BioGRID) [PMID 31617661]; MIX23 (IntAct/BioGRID) [PMID 31617661]; MKLN1 (IntAct/BioGRID) [PMID 27173435]; MMP13 (BioGRID) [PMID 33961781]; MPND (IntAct) [PMID 32814053]; MRPL18 (BioGRID) [PMID 33961781]; MRPL23 (IntAct/BioGRID) [PMID 31617661]; MRPL24 (IntAct/BioGRID) [PMID 31617661]; MRPL28 (IntAct/BioGRID) [PMID 31617661]; MRPL4 (IntAct/BioGRID) [PMID 26186194, 28514442, 33961781]; MRPL41 (IntAct/BioGRID) [PMID 31617661]; MRPL47 (IntAct/BioGRID) [PMID 31617661]; MRPS11 (IntAct/BioGRID) [PMID 31617661]; MRPS24 (IntAct/BioGRID) [PMID 31617661].
HTRA2 interacts with MRPS26 (IntAct/BioGRID) [PMID 31617661]; MRPS35 (IntAct/BioGRID) [PMID 31617661]; MTARC2 (IntAct/BioGRID) [PMID 31617661]; MTFR1 (IntAct/BioGRID) [PMID 31617661]; MTFR1L (IntAct/BioGRID) [PMID 31617661]; MTFR2 (IntAct/BioGRID) [PMID 31617661]; MTHFD1 (BioGRID) [PMID 31536960]; MTMR9 (IntAct/BioGRID) [PMID 31617661]; MTX1 (IntAct/BioGRID) [PMID 31617661]; MTX2 (IntAct/BioGRID) [PMID 31617661]; MUL1 (BioGRID) [PMID 24709290]; MYH10 (IntAct/BioGRID) [PMID 31617661]; MYL12B (IntAct/BioGRID) [PMID 31617661]; MYLIP (IntAct) [PMID 32814053]; MYO19 (IntAct/BioGRID) [PMID 24981860, 31617661]; NADK2 (BioGRID) [PMID 22939629]; NDUFA12 (IntAct/BioGRID) [PMID 31617661]; NDUFA13 (IntAct/BioGRID) [PMID 17297443, 31617661]; NDUFA2 (IntAct/BioGRID) [PMID 31617661]; NDUFA8 (IntAct/BioGRID) [PMID 31617661]; NDUFAF4 (BioGRID) [PMID 27499296]; NDUFS1 (IntAct/BioGRID) [PMID 31617661]; NDUFS2 (IntAct/BioGRID) [PMID 31617661]; NDUFS3 (BioGRID) [PMID 27499296]; NDUFS6 (BioGRID) [PMID 33961781].
HTRA2 interacts with NDUFS8 (IntAct/BioGRID) [PMID 31617661]; NDUFV1 (BioGRID) [PMID 22939629]; NDUFV2 (IntAct/BioGRID) [PMID 31617661]; NDUFV3 (IntAct/BioGRID) [PMID 31617661]; NEUROD1 (IntAct) [PMID 32814053]; NFU1 (BioGRID) [PMID 31536960]; NMRAL1 (BioGRID) [PMID 31796584]; NT5C3A (IntAct/BioGRID) [PMID 31617661]; NTAQ1 (IntAct/BioGRID) [PMID 28514442, 33961781]; NUP37 (IntAct/BioGRID) [PMID 31617661]; NVL (IntAct) [PMID 32814053]; OAT (BioGRID) [PMID 31536960]; OCIAD1 (IntAct/BioGRID) [PMID 31617661]; OPA1 (IntAct/BioGRID) [PMID 22939629, 31617661]; OTUB1 (IntAct) [PMID 32814053]; OTUD7B (IntAct) [PMID 32814053]; OTULINL (IntAct) [PMID 32814053]; PAG1 (HPRD) [PMID 16413409]; PAK5 (BioGRID) [PMID 27499296]; PATZ1 (IntAct) [PMID 32814053]; PCGF1 (IntAct/BioGRID) [PMID 31617661]; PCMTD2 (IntAct) [PMID 32814053]; PDCD6IP (BioGRID) [PMID 26344197]; PDXDC1 (BioGRID) [PMID 17266347]; PDXDC2P (BioGRID) [PMID 17266347].
HTRA2 interacts with PEA15 (HPRD) [PMID 15328349]; PHB1 (BioGRID) [PMID 27025967]; PHOX2A (IntAct) [PMID 32814053]; PIAS1 (IntAct) [PMID 32814053]; PIH1D2 (IntAct) [PMID 32814053]; PINK1 (BioGRID) [PMID 17906618]; PIR (BioGRID) [PMID 26344197]; PITRM1 (BioGRID) [PMID 31536960]; PLEKHA4 (BioGRID) [PMID 31091453]; PLEKHG7 (BioGRID) [PMID 33961781]; PNMA2 (IntAct/BioGRID) [PMID 31617661]; POLDIP2 (IntAct/BioGRID) [PMID 31536960, 31617661]; POLR1D (IntAct/BioGRID) [PMID 31617661]; POLR2A (IntAct/BioGRID) [PMID 31617661]; POLR2C (IntAct/BioGRID) [PMID 31617661]; POLR2L (IntAct/BioGRID) [PMID 31617661]; POTEI (IntAct/BioGRID) [PMID 31617661]; PPOX (IntAct/BioGRID) [PMID 31617661]; PPP1R16B (IntAct) [PMID 32814053]; PPP1R21 (IntAct) [PMID 32814053]; PPP4C (IntAct/BioGRID) [PMID 31617661]; PRKN (BioGRID) [PMID 19631192, 35256949]; PSEN1 (IntAct) [PMID 10971580]; PSMC3 (IntAct) [PMID 32814053]; PSME3 (IntAct/BioGRID) [PMID 31617661, 33961781].
HTRA2 interacts with PSME3IP1 (IntAct/BioGRID) [PMID 31617661]; PYCR1 (IntAct/BioGRID) [PMID 31617661]; PYCR2 (IntAct/BioGRID) [PMID 31617661]; RAC1 (IntAct/BioGRID) [PMID 31617661]; RANBP10 (IntAct/BioGRID) [PMID 27173435]; RAVER1 (IntAct/BioGRID) [PMID 31617661]; RBM11 (IntAct) [PMID 32814053]; RCN1 (IntAct/BioGRID) [PMID 31617661]; RECQL4 (BioGRID) [PMID 29229926]; REL (BioGRID) [PMID 27609421]; REXO2 (BioGRID) [PMID 31536960]; RMND5A (IntAct/BioGRID) [PMID 26186194, 28514442, 29911972, 33961781]; RNASEH2A (IntAct/BioGRID) [PMID 31617661]; RNF138 (IntAct) [PMID 32814053]; RNF183 (IntAct) [PMID 32814053]; RNPS1 (IntAct/BioGRID) [PMID 17353931, 31617661]; RPAP3 (IntAct/BioGRID) [PMID 31617661]; RPL35A (IntAct/BioGRID) [PMID 31617661]; RUSF1 (IntAct) [PMID 32814053]; RYBP (IntAct) [PMID 32814053]; SAMD3 (IntAct) [PMID 32814053]; SAMM50 (IntAct/BioGRID) [PMID 31617661]; SDHA (IntAct/BioGRID) [PMID 31617661]; SH3GLB2 (IntAct) [PMID 32814053]; SLC25A12 (IntAct/BioGRID) [PMID 31617661, 32877691].
HTRA2 interacts with SLC30A9 (IntAct/BioGRID) [PMID 31617661]; SLIRP (IntAct/BioGRID) [PMID 31617661]; SMARCD1 (IntAct) [PMID 32814053]; SMN1 (IntAct) [PMID 32814053]; SMN2 (IntAct) [PMID 32814053]; SNRNP27 (IntAct/BioGRID) [PMID 31617661]; SNW1 (IntAct/BioGRID) [PMID 31617661]; SOCS4 (IntAct) [PMID 32814053]; SOD2 (BioGRID) [PMID 31536960]; STRBP (IntAct/BioGRID) [PMID 31617661]; SUCLA2 (BioGRID) [PMID 31536960]; SUGT1 (IntAct/BioGRID) [PMID 31617661]; TAMM41 (IntAct/BioGRID) [PMID 31617661]; TASOR2 (IntAct) [PMID 32814053]; TBK1 (IntAct/BioGRID) [PMID 31617661]; TEN1 (IntAct) [PMID 32814053]; TIA1 (BioGRID) [PMID 26344197]; TIMM13 (IntAct/BioGRID) [PMID 31617661]; TIMM9 (BioGRID) [PMID 22939629]; TMEM209 (IntAct/BioGRID) [PMID 31617661]; TNF (BioGRID) [PMID 27307491, 27545878]; TNFRSF14 (IntAct) [PMID 17353931]; TNFRSF1A (BioGRID) [PMID 30420664]; TNFSF15 (IntAct) [PMID 32814053]; TNIP2 (BioGRID) [PMID 27609421].
HTRA2 interacts with TOMM70 (IntAct/BioGRID) [PMID 31617661]; TRAF1 (BioGRID) [PMID 25996949, 33961781]; TRAF2 (IntAct/BioGRID) [PMID 20562859, 31617661, 33229071, 33961781]; TRAF6 (BioGRID) [PMID 36098982]; TRIM14 (BioGRID) [PMID 29053956]; TRIM28 (BioGRID) [PMID 17266347]; TRIM67 (BioGRID) [PMID 36215168]; TTC19 (IntAct/BioGRID) [PMID 31617661, 32814053]; TUBA1A (BioGRID) [PMID 17266347]; TUBB (BioGRID) [PMID 17266347]; TUBB6 (BioGRID) [PMID 17266347]; TUBB7P (BioGRID) [PMID 17266347]; UBAP2L (IntAct/BioGRID) [PMID 31617661]; UBR5 (IntAct/BioGRID) [PMID 31617661]; USH1G (IntAct) [PMID 32814053]; USP2 (IntAct) [PMID 32814053]; USP30 (IntAct/BioGRID) [PMID 31617661]; USP7 (IntAct/BioGRID/HPRD) [PMID 16713569]; VARS2 (IntAct/BioGRID) [PMID 31617661]; VCP (BioGRID) [PMID 26389662]; VIM (BioGRID) [PMID 17266347]; VPS16 (IntAct/BioGRID) [PMID 31617661]; VPS18 (IntAct/BioGRID) [PMID 31617661]; VPS37A (IntAct) [PMID 32814053]; VPS4B (BioGRID) [PMID 17266347].
HTRA2 interacts with VWA8 (IntAct/BioGRID) [PMID 31617661]; WDR26 (IntAct/BioGRID) [PMID 27173435]; WTAP (IntAct) [PMID 32814053]; WWP2 (IntAct) [PMID 32814053]; XIAP (BIND/IntAct/BioGRID/HPRD) [PMID 11583623, 11602612, 11604410, 11606597, 11801603, 11803371 and 11 more]; YME1L1 (IntAct/BioGRID) [PMID 31617661]; ZBTB25 (IntAct) [PMID 32814053]; ZMYM4 (IntAct/BioGRID) [PMID 31617661]; ZNF232 (IntAct) [PMID 32814053]; ZNF444 (IntAct) [PMID 32814053]; ZNF500 (IntAct) [PMID 32814053]; ZNRD2 (BioGRID) [PMID 33961781]; ZRANB1 (BioGRID) [PMID 33853758, 35944360]; ZSCAN9 (IntAct) [PMID 32814053].
HTRA2 is in a complex with LATS1 (CORUM) [PMID 16007220]; XIAP (CORUM) [PMID 16007220].